Organism: Gallus gallus
Source: miRDB v6.0
Method: targets predicted by MirTarget, scored from 50 to 100; a score above 80 is most likely real

Predicted targets, score 80 to 90 (13):
- ABHD17B (abhydrolase domain containing 17B)
- APPBP2 (amyloid beta precursor protein binding protein 2)
- ARNTL2 (aryl hydrocarbon receptor nuclear translocator-like 2)
- COX17 (COX17, cytochrome c oxidase copper chaperone)
- DFFA (DNA fragmentation factor subunit alpha)
- IPO9 (importin 9)
- KCNMB2 (potassium calcium-activated channel subfamily M regulatory beta subunit 2)
- KLHL9 (kelch like family member 9)
- PRDM1 (PR/SET domain 1)
- RIMS4 (regulating synaptic membrane exocytosis 4)
- STIM2 (stromal interaction molecule 2)
- SULT4A1 (sulfotransferase family 4A member 1)
- XAF1 (XIAP associated factor 1)

Transcript models since retired from RefSeq, score 80 or more (7):
- XM_015283951
- XM_015297166
- XM_015278239
- XM_015291385
- XM_015283950
- XM_015289873
- XM_004943460

microRNA: gga-miR-148b-5p
